polar nucleus fusion
Arabidopsis thaliana, Gene Ontology annotations

The merging of the polar nuclei, the two nuclei contained within the same cell that are created from the mitotic division of the megaspore during angiosperm reproduction. Polar nuclear fusion takes place in the ovule, forming in the fusion nucleus and giving rise to the endosperm when fertilized.

Identifier: GO:0010197
Parent terms: is a karyogamy; part of embryo sac central cell differentiation
Aspect: biological process
Evidence codes: IBA biological aspect of ancestor; IMP mutant phenotype

Genes annotated directly (30):
- CPSF73-II (cleavage and polyadenylation specificity factor 73 kDa subunit-II): acts upstream of or within, IMP PMID:15634699
- AT1G76110 (HMG (high mobility group) box protein with ARID/BRIGHT DNA-binding domain-containing protein): involved in, IMP PMID:16698901
- BLH1 (BEL1-like homeodomain 1): acts upstream of or within, IMP PMID:15634699
- EDA32 (Putative endonuclease or glycosyl hydrolase): acts upstream of or within, IMP PMID:15634699
- NFD1 (Ribosomal protein L21): involved in, IMP PMID:16698901
- AT5G23405 (HMG-box (high mobility group) DNA-binding family protein): involved in, IBA
- EDA35 (temperature sensing protein-like protein): acts upstream of or within, IMP PMID:15634699
- NFD6 (nuclear fusion defective 6): involved in, IMP PMID:16698901
- NFD5 (pentatricopeptide (PPR) repeat-containing protein): involved in, IMP PMID:16698901
- EDA31 (Homeodomain-like superfamily protein): acts upstream of or within, IMP PMID:15634699
- EDA41 (FBD, F-box and Leucine Rich Repeat domains containing protein): acts upstream of or within, IMP PMID:15634699
- EDA36 (Pyridoxal phosphate (PLP)-dependent transferases superfamily protein): acts upstream of or within, IMP PMID:15634699
- EDA40 (Zinc finger (C3HC4-type RING finger) family protein): acts upstream of or within, IMP PMID:15634699
- EDA30 (O-fucosyltransferase family protein): acts upstream of or within, IMP PMID:15634699
- SBP2 (selenium-binding protein 2): acts upstream of or within, IMP PMID:15634699
- NFD2 (Ribonuclease III family protein): involved in, IMP PMID:16698901
- HMGB6 (high-mobility group box 6): involved in, IMP PMID:16698901; IBA
- EDA34 (Calcium-binding EF-hand family protein): acts upstream of or within, IMP PMID:15634699
- EDA25 (CCAAT-binding factor): acts upstream of or within, IMP PMID:15634699
- GFA2 (gametophytic factor 2): acts upstream of or within, IMP PMID:9758709
- NFD4 (Major facilitator superfamily protein): involved in, IMP PMID:16698901
- NOP10 (nucleolar RNA-binding Nop10p family protein): acts upstream of or within, IMP PMID:15634699
- WDR55 (transducin family protein / WD-40 repeat family protein): acts upstream of or within, IMP PMID:22447688
- IND (basic helix-loop-helix (bHLH) DNA-binding superfamily protein): acts upstream of or within, IMP PMID:15634699
- MEE23 (FAD-binding Berberine family protein): acts upstream of or within, IMP PMID:15634699
- HMG (high mobility group): involved in, IMP PMID:16698901
- EDA39 (calmodulin-binding family protein): acts upstream of or within, IMP PMID:15634699
- NFD3 (Ribosomal L18p/L5e family protein): involved in, IMP PMID:16698901
- SYCO ARATH (Cysteinyl-tRNA synthetase, class Ia family protein): acts upstream of or within, IMP PMID:21135240
- EDA24 (Plant invertase/pectin methylesterase inhibitor superfamily protein): acts upstream of or within, IMP PMID:15634699
